GO term: histone H4K20me2 reader activity
Species: Drosophila melanogaster
Database: Gene Ontology annotations
Description: A histone reader that recognizes a histone H4 dimethylated at lysine 20.
Identifier: GO:0140005
Parent terms: is a histone H4 reader activity
Aspect: molecular function
Evidence codes: IDA direct assay

Genes annotated directly (2):
- msl-3 (male-specific lethal 3): enables, IDA PMID:20943666
- Sfmbt (Scm-related gene containing four mbt domains): enables, IDA PMID:16618800
